platelet activating factor catabolic process
Rattus norvegicus, Gene Ontology annotations

The chemical reactions and pathways resulting in the breakdown of platelet activating factor, 2-O-acetyl-1-O-octadecyl-sn-glycero-3-phosphocholine.

Identifier: GO:0062234
Synonyms: 2-O-acetyl-1-O-octadecyl-sn-glycero-3-phosphocholine catabolic process
Parent terms: is a glycerol ether catabolic process; is a platelet activating factor metabolic process; is a glycerophospholipid catabolic process
Aspect: biological process
Evidence codes: IEA electronic annotation; ISO sequence orthology; ISS sequence or structural similarity

Genes annotated directly (2):
- Pla2g10 (phospholipase A2, group X): involved in, ISS; ISO
- Pla2g7 (phospholipase A2 group VII): involved in, IEA; ISO
